# GPe MEIS2-SOX6 GABA, allen brain

Organism: Homo sapiens
Source: Human Reference Atlas ASCT+B tables
Organ: allen brain
References: https://doi.org/10.64898/2025.12.15.694506

Gene markers (2):
- DOCK5 (dedicator of cytokinesis 5)
- CDH13 (cadherin 13)

Located in: globus pallidus external
